Organism: Danio rerio
Source: Gene Ontology annotations
Aspect: molecular function
Evidence codes: IBA biological aspect of ancestor; IEA electronic annotation

Genes annotated directly (1):
- hdc: enables, IEA; IBA

GO term: histidine decarboxylase activity
Catalysis of the reaction: L-histidine = histamine + CO2.
Identifier: GO:0004398
Parent terms: is a carboxy-lyase activity
